negative regulation of peptidyl-threonine phosphorylation
Mus musculus, Gene Ontology annotations

Any process that decreases the frequency, rate or extent of peptidyl-threonine phosphorylation. Peptidyl-threonine phosphorylation is the phosphorylation of peptidyl-threonine to form peptidyl-O-phospho-L-threonine.

Identifier: GO:0010801
Parent terms: is a negative regulation of protein phosphorylation; is a regulation of peptidyl-threonine phosphorylation
Regulates: negatively regulates peptidyl-threonine phosphorylation
Aspect: biological process
Evidence codes: IMP mutant phenotype; ISO sequence orthology

Genes annotated directly (5):
- Cadm4 (cell adhesion molecule 4): involved in, IMP (has input UniProtKB:P31749) PMID:23611113; ISO
- Dmtn (dematin actin binding protein): involved in, IMP PMID:18505823
- Pard3 (par-3 family cell polarity regulator): involved in, IMP PMID:21949390
- Sirt2 (sirtuin 2): involved in, IMP PMID:21949390
- Ttc36 (tetratricopeptide repeat domain 36): acts upstream of or within, IMP (occurs in liver; has output PR:000050395) PMID:31537781

Genes annotated directly: involved in, ISO (5):
Grk2, Hnf1a, Met, Ogt, Ppp1r15a
